Organism: Homo sapiens
Source: Harmonizome
Gene-disease associations sourced from curated repositories, GWAS catalogues, animal models and the scientific literature

## Rolandic Epilepsy, Mental Retardation, And Speech Dyspraxia, X-Linked
Genes: SRPX2

## Abnormal Hypothalamus Morphology
Any structural anomaly of the hypothalamus. (Human Phenotype Ontology, HP_0012286)
Genes: BRAF, CTNNB1, LEPR, RAI1

## Cystocele
When the tough fibrous wall between a woman's bladder and her vagina (the pubocervical fascia) is torn, allowing the bladder to herniate into the vagina. (Human Phenotype Ontology, HP_0100645)
Genes: CHPT1, COL3A1, DHDDS, SMAD3

## Kommerell'S Diverticulum
Genes: DCD, PIF1

## Neonatal Unconjugated Hyperbilirubinemia
Genes: PKLR, UGT1A1

## Vascular Embolism
Genes: CEACAM3, CEACAM5, CEACAM7, PSG2

## Inherited Disorder Of Porphyrin Metabolism
Genes: FECH

## Multiple Fibroadenomas Of The Breast
Genes: PRLR

## Variably Protease Sensitive Prionopathy
Genes: PRNP

## Storiform-Pleomorphic Malignant Fibrous Histiocytoma
Genes: MDM2

## Postoperative Meningitis
Genes: CSF2, LAMC2

## Uterus Bilocularis
Genes: EMX2, HOXA10, HOXA11, HOXA13, ITGAV, TENM1

## Epidemic Polyarthritis
Genes: CCL2, RPS20, SH2D3C

## Intracranial Germinoma
Genes: CD274, CSF2, FOXP3, LAMC2, PDCD1

## Osteoclast-Rich Osteopetrosis
Genes: CLCN7

## Epiphyseal Dysplasia, Multiple, With Myopathy
Genes: COL9A3

## Gallbladder Disease 4
Genes: ABCG8

## Punctate Keratosis
Genes: AAGAB

## Brucellosis, Pulmonary
Genes: NPC1

## Keratosis Palmaris Et Plantaris Familiaris
Genes: KRT16, RHBDF2

## Secondary Esotropia
Genes: KIF21A

## Systemic Fibrinogenolysis
Genes: PLAU

## Oncovirus Infection
Genes: EZH1, KMT2B, KMT2D

## Diffuse Follicle Center Lymphoma
Genes: FCER2

## Generalized Hypotrichosis
Genes: SOX18

## Malignant Atrophic Papulosis
Genes: COL4A1, ROCK2

## Pyomyositis
Genes: CRP

## Refractory Myoclonic Epilepsy
Genes: SCN1A, SNX27

## Staphylococcal Osteomyelitis
Genes: CCL2

## Leukotriene C4 Synthase Deficiency
Genes: LTC4S


Collection: DisGeNET Gene-Disease Associations
